# germinal center formation (GO:0002467)

Organism: Rattus norvegicus
Source: miEAA, GO Annotations indirect mature

microRNAs (1):
rno-miR-127-3p
